# cytoplasmic translation

Organism: Dictyostelium discoideum
Source: Gene Ontology annotations
Aspect: biological process
Evidence codes: IBA biological aspect of ancestor; IEA electronic annotation; ISS sequence or structural similarity

The chemical reactions and pathways resulting in the formation of a protein in the cytoplasm. This is a ribosome-mediated process in which the information in messenger RNA (mRNA) is used to specify the sequence of amino acids in the protein.

Genes annotated directly (5):
- fsjA (rRNA -methyltransferase): involved in, ISS; IEA
- rpl22a (S60 ribosomal protein L22): involved in, IBA; IEA
- serS (serine-tRNA ligase): involved in, ISS; IBA
- pelo (eukaryotic release factor 1 family protein): involved in, IEA
- rpl22 (S60 ribosomal protein L22): involved in, IBA; IEA

Genes annotated directly: involved in, IBA (28):
rpl15-1, rplp1B, rpl8, rpl35a, rps24, rplP0, rpl24, rpl38, rpsA, rpl29, rpl18a, rpl6, rpl17, rplP1, DDB_G0289317, rpl31, DDB_G0292410, rpl18, rps21, rpl36a, rpl39, rps8, rpl36, rpl26, rpl9,
rps29, rpl15-2, DDB_G0279451

Further genes annotated to more specific terms (38):
- ascc2 (activating signal cointegrator 1 complex subunit)
- ascc3 (DEAD/DEAH box helicase)
- DDB_G0269884 (hypothetical protein)
- DDB_G0271910 (hypothetical protein)
- DDB_G0272911 (hypothetical protein)
- DDB_G0272933 (hypothetical protein)
- DDB_G0275581 (hypothetical protein)
- DDB_G0285529 (hypothetical protein)
- DDB_G0285531 (hypothetical protein)
- DDB_G0287005 (proteasome component region PCI domain-containing protein)
- DDB_G0287639 (hypothetical protein)
- DDB_G0289583 (DUF814 family protein)
- denr (density-regulated protein)
- eIF2b1 (translation initiation factor eIF-2B alpha subunit)
- eIF2b2 (translation initiation factor eIF-2B beta subunit)
- eIF2b3 (bacterial transferase hexapeptide repeat-containing protein)
- eIF2b4 (eIF2B GDP-GTP exchange factor)
- eIF2b5 (bacterial transferase hexapeptide repeat-containing protein)
- eif2G (translation initiation factor 2 gamma)
- eIF2s2 (eIF-3 beta)
- eif3d (eIF-3 zeta)
- eIF3s1 (eIF-3 alpha)
- eIF3s10 (eIF-3 theta)
- eIF3s12 (eukaryotic translation initiation factor 3, subunit 12)
- eIF3s2 (WD40 repeat-containing protein)
- eIF3s3 (Mov34/MPN/PAD-1 family protein)
- eIF3s4 (RNA recognition motif-containing protein RRM)
- eIF3s5 (Mov34/MPN/PAD-1 family protein)
- eIF3s6 (eIF-3 p48)
- eIF3s6ip (eukaryotic translation initiation factor 3 subunit 6 interacting protein)
- eIF3s8 (eIF-3 p110)
- eIF3s9 (RNA recognition motif-containing protein RRM)
- eIF5 (eukaryotic translation initiation factor 5)
- erf1 (eukaryotic petide chain release factor subunit 1)
- gpbB (hypothetical protein)
- HBS1 (hypothetical protein)
- rnf160 (RING zinc finger-containing protein)
- rplP2 (60S acidic ribosomal protein P2)

Identifier: GO:0002181
Parent terms: is a translation
Child terms with annotated genes: cytoplasmic translational elongation (14); cytoplasmic translational initiation (24); cytoplasmic translational termination (1)
